dol-P-Man:Man(1)GlcN-acyl-PI alpha-1,6-mannosyltransferase activity
Homo sapiens, Gene Ontology annotations

Catalysis of the transfer of an alpha-D-mannosyl residue from dolichol-P-mannose to Man(1)-GlcN-acyl-PI, forming an alpha-(1->6)-D-mannosyl-D-mannose linkage. This transfers the second mannose to the GPI precursor.

Identifier: GO:0120563
Synonyms: glycosylphosphatidylinositol-mannosyltransferase II activity; GPI-MT-II activity
Parent terms: is a alpha-1,6-mannosyltransferase activity; is a GPI mannosyltransferase activity
Aspect: molecular function
Evidence codes: IBA biological aspect of ancestor; IGI genetic interaction; IMP mutant phenotype

Genes annotated directly (1):
- PIGV (phosphatidylinositol glycan anchor biosynthesis class V): enables, IGI with UniProtKB:P38211 PMID:15623507; IMP PMID:15623507; IBA
